Organism: Pseudomonas aeruginosa PAO1
Source: Gene Ontology annotations
Aspect: molecular function
Evidence codes: IEA electronic annotation

Genes annotated directly (1):
- PA5127 (rRNA methylase): enables, IEA

Further genes annotated to more specific terms (8):
PA3817, PA3388, PA4790, trmD, PA3806, PA3456, trmB, trmA

GO term: tRNA methyltransferase activity
Catalysis of the transfer of a methyl group from a donor to a nucleoside residue in a tRNA molecule. The methyl group can be transfered to the nucleobase or to the ribose group of the nucleoside.
Identifier: GO:0008175
Parent terms: is a RNA methyltransferase activity; is a catalytic activity, acting on a tRNA
Child terms with annotated genes: tRNA (uridine) methyltransferase activity (5); tRNA (guanine) methyltransferase activity (2); tRNA (adenine) methyltransferase activity (2); tRNA (cytidine) methyltransferase activity (2)
